# spondyloepiphyseal dysplasia tarda

Organism: Homo sapiens
Source: Rat Genome Database disease ontology annotations
Evidence codes: IAGP association of genotype and phenotype

A spondyloepiphyseal dysplasia characterized by impaired growth of the bones of the spine and the ends of the long bones that becomes apparent in after birth.

Genes annotated directly (1):
- TRAPPC2 (trafficking protein particle complex subunit 2): IAGP from ClinVar; IAGP from ClinVar PMID:25741868

Identifier: DOID:0112284
Synonyms: SEDT; SED tarda
Parent terms: is a spondyloepiphyseal dysplasia
Child terms with annotated genes: X-linked spondyloepiphyseal dysplasia tarda (1)
